Organism: Mus musculus
Source: Mouse Genome Informatics, Mammalian Phenotype annotations of single-gene genotypes

Genes whose perturbation gives this phenotype (84):
- Zfpm2 (zinc finger protein, multitype 2): Zfpm2<tm2Sho>/Zfpm2<tm2Sho> PMID:19411759
- Kras (Kras proto-oncogene, GTPase): Kras<tm4.1Bbd>/Kras<tm4.1Bbd> PMID:25359213
- Aqp1 (aquaporin 1): Aqp1<tm1Ask>/Aqp1<tm1Ask> PMID:16582023
- Fkbp1b (FK506 binding protein 1b): Fkbp1b<tm1Syf>/Fkbp1b<tm1Syf> PMID:11907581
- mt-Co1 (cytochrome c oxidase I, mitochondrial): mt-Co1<m1Jiha> PMID:16449238
- Mmp9 (matrix metallopeptidase 9): Mmp9<tm1Tvu>/Mmp9<tm1Tvu> PMID:18332263
- Il6st (interleukin 6 signal transducer): Il6st<tm1Thir>/Il6st<tm1Thir> PMID:17961593
- Nos3 (nitric oxide synthase 3, endothelial cell): Nos3<tm1Plh>/Nos3<tm1Plh> PMID:11907582
- Myl2 (myosin, light polypeptide 2, regulatory, cardiac, slow): Myl2<tm2.1Chen>/Myl2<tm2.1Chen> PMID:22426213
- Scn3b (sodium channel, voltage-gated, type III, beta): Scn3b<tm1Clhh>/Scn3b<tm1Clhh> PMID:19351516
- Pnpla2 (patatin-like phospholipase domain containing 2): Pnpla2<tm1Rze>/Pnpla2<tm1Rze> PMID:21857651
- Eif4ebp1 (eukaryotic translation initiation factor 4E binding protein 1): Eif4ebp1<tm1Nso>/Eif4ebp1<tm1Nso> PMID:20644257
- Calm2 (calmodulin 2): Calm2<em1Allg>/Calm2<+> PMID:37589122
- Hprt1 (hypoxanthine phosphoribosyltransferase 1): Hprt1<tm1Dhm>/Y PMID:16461894; Hprt1<tm1Dhm>/Hprt1<tm1Dhm> PMID:16461894
- Casq2 (calsequestrin 2): Casq2<tm1Kpfe>/Casq2<tm1Kpfe> PMID:16932808; Casq2<tm1Jse>/Casq2<tm1Jse> PMID:17607358; Casq2<tm2Jse>/Casq2<tm2Jse> PMID:17607358; 1 more
- Pax3 (paired box 3): Pax3<Sp-2H>/Pax3<Sp-2H> PMID:9344762
- 2500002B13Rik (RIKEN cDNA 2500002B13 gene): 2500002B13Rik<Gt(Ayu21-T167)Imeg>/2500002B13Rik<Gt(Ayu21-T167)Imeg> PMID:33953175
- Tnnt2 (troponin T2, cardiac): Tnnt2<tm2Mmto>/Tnnt2<tm2Mmto> PMID:17556660; Tnnt2<tm2Mmto>/Tnnt2<+> PMID:17556660; Tnnt2<tm2.1Feah>/Tnnt2<+> PMID:27936050
- Csrp3 (cysteine and glycine-rich protein 3): Csrp3<tm1Crni>/Csrp3<tm1Crni> PMID:11087268
- Pla2g5 (phospholipase A2, group V): Pla2g5<tm1.1Kiku>/Pla2g5<tm1.1Kiku> PMID:21169294
- Apln (apelin): Apln<tm1Tq>/Apln<tm1Tq> PMID:19767528; Apln<tm1Tq>/Y PMID:19767528
- Rbm20 (RNA binding motif protein 20): Rbm20<em3Wguo>/Rbm20<+> PMID:35041844
- Sphk1 (sphingosine kinase 1): Sphk1<tm1.1Cgh>/Sphk1<tm1.1Cgh> PMID:17320845
- Cap2 (cyclase associated actin cytoskeleton regulatory protein 2): Cap2<tm1e(EUCOMM)Wtsi>/Cap2<tm1e(EUCOMM)Wtsi> PMID:22945801
- Esrrg (estrogen-related receptor gamma): Esrrg<tm1Rev>/Esrrg<tm1Rev> PMID:17618853
- Cacna1c (calcium channel, voltage-dependent, L type, alpha 1C subunit): Cacna1c<tm1Jst>/Cacna1c<tm1Jst> PMID:15146240; Cacna1c<tm1Itl>/Cacna1c<tm1Itl> PMID:21216955; Cacna1c<tm5.1Hfm>/Cacna1c<tm5.1Hfm> PMID:21832054; 2 more
- Srsf10 (serine and arginine-rich splicing factor 10): Srsf10<tm1Jalm>/Srsf10<tm1Jalm> PMID:19386262
- Myh6 (myosin, heavy polypeptide 6, cardiac muscle, alpha): Myh6<tm1Jse>/Myh6<+> PMID:15001446; Myh6<tm2Jse>/Myh6<+> PMID:15001446
- Ryr2 (ryanodine receptor 2, cardiac): Ryr2<tm1Slh>/Ryr2<+> PMID:16873551; Ryr2<tm2Amks>/Ryr2<+> PMID:18483626; Ryr2<tm1Slh>/Ryr2<+> PMID:19603549; 9 more
- Timp4 (tissue inhibitor of metalloproteinase 4): Timp4<tm1Vuo>/Timp4<tm1Vuo> PMID:20516072
- Txndc5 (thioredoxin domain containing 5): Txndc5<em1Ntuh>/Txndc5<em1Ntuh> PMID:29535165
- Cacna1d (calcium channel, voltage-dependent, L type, alpha 1D subunit): Cacna1d<tm1Jst>/Cacna1d<tm1Jst> PMID:26831068
- Dmpk (dystrophia myotonica-protein kinase): Dmpk<tm1Rdd>/Dmpk<tm1Rdd> PMID:15598648
- Plce1 (phospholipase C, epsilon 1): Plce1<tm1Avsm>/Plce1<tm1Avsm> PMID:16293787
- Tnni3k (TNNI3 interacting kinase): Tnni3k<tm1.1Tfo>/Tnni3k<tm1.1Tfo> PMID:28783163
- Hrc (histidine rich calcium binding protein): Hrc<tm1.1Desa>/Hrc<tm1.1Desa> PMID:28859293
- Scn1a (sodium channel, voltage-gated, type I, alpha): Scn1a<tm1.1Kzy>/Scn1a<+> PMID:24155976
- Micu2 (mitochondrial calcium uptake 2): Micu2<Gt(OST409343)Lex>/Micu2<Gt(OST409343)Lex> PMID:29073106
- 3425401B19Rik (RIKEN cDNA 3425401B19 gene): 3425401B19Rik<em1Liyu>/3425401B19Rik<em1Liyu> PMID:38950288
- Aifm1 (apoptosis-inducing factor, mitochondrion-associated 1): Aifm1<Hq>/Aifm1<Hq> PMID:15933268; Aifm1<Hq>/Y PMID:15933268
- Ppara (peroxisome proliferator activated receptor alpha): Ppara<tm1Gonz>/Ppara<tm1Gonz> PMID:10801788
- Glrx3 (glutaredoxin 3): Glrx3<Gt(RRF094)Byg>/Glrx3<+> PMID:18929570
- Synm (synemin, intermediate filament protein): Synm<tm1.1(KOMP)Vlcg>/Synm<tm1.1(KOMP)Vlcg> PMID:29247678
- Tmem11 (transmembrane protein 11): Tmem11<em4Gpt>/Tmem11<em4Gpt> PMID:37286744
- Trpm2 (transient receptor potential cation channel, subfamily M, member 2): Trpm2<tm1.1Jych>/Trpm2<tm1.1Jych> PMID:23376831
- Mrgprd (MAS-related GPR, member D): Mrgprd<tm5Mjz>/Mrgprd<tm5Mjz> PMID:30339496
- Nkx2-5 (NK2 homeobox 5): Nkx2-5<tm3.1Mwc>/Nkx2-5<+> PMID:28352650
- Mylk3 (myosin light chain kinase 3): Mylk3<tm1.1Hkas>/Mylk3<tm1.1Hkas> PMID:23095280
- Lep (leptin): Lep<ob>/Lep<ob> PMID:16394172
- Kcne1 (potassium voltage-gated channel, Isk-related subfamily, member 1): Kcne1<tm1Rdn>/Kcne1<tm1Rdn> PMID:9933245
- Kcnj3 (potassium inwardly-rectifying channel, subfamily J, member 3): Kcnj3<tm1Kwn>/Kcnj3<tm1Kwn> PMID:12374786
- Maoa (monoamine oxidase A): Maoa<tm1Shih>/Maoa<tm1Shih> PMID:19910579
- Hcn1 (hyperpolarization activated cyclic nucleotide gated potassium channel 1): Hcn1<tm2Kndl>/Hcn1<tm2Kndl> PMID:21903939
- Tnnc1 (troponin C, cardiac/slow skeletal): Tnnc1<tm1.1Jrpi>/Tnnc1<tm1.1Jrpi> PMID:26304555; Tnnc1<tm1.1Jrpi>/Tnnc1<+> PMID:26304555
- Kcnj8 (potassium inwardly-rectifying channel, subfamily J, member 8): Kcnj8<tm1Sse>/Kcnj8<tm1Sse> PMID:11984590
- Aars1 (alanyl-tRNA synthetase 1): Aars1<sti>/Aars1<tm1Slac> PMID:25422440
- Obscn (obscurin, cytoskeletal calmodulin and titin-interacting RhoGEF): Obscn<tm1.1Geno>/Obscn<tm1.1Geno> PMID:28630914
- Lamp2 (lysosomal-associated membrane protein 2): Lamp2<tm1Psa>/Lamp2<tm1Psa> PMID:28526246; Lamp2<tm1.2Ces>/Y PMID:34459252
- Ate1 (arginyltransferase 1): Ate1<tm1Akas>/Ate1<tm1Akas> PMID:18948421
- Mybpc3 (myosin binding protein C, cardiac): Mybpc3<tm1Rmos>/Mybpc3<tm1Rmos> PMID:14500336; Mybpc3<tm2.1Lcrr>/Mybpc3<tm2.1Lcrr> PMID:22465693; Mybpc3<tm2.1Lcrr>/Mybpc3<+> PMID:22465693
- Pln (phospholamban): Pln<tm1Egk>/Pln<tm1Egk> PMID:16461894
- Actc1dt (actin, alpha, cardiac muscle 1 divergent transcript): Actc1dt<tm1Kwan>/Actc1dt<tm1Kwan> PMID:30832495
- Ank2 (ankyrin 2, brain): Ank2<em1Melr>/Ank2<em1Melr> PMID:37182735
- Tmlhe (trimethyllysine hydroxylase, epsilon): Tmlhe<em1Plaa>/Tmlhe<em1Plaa> PMID:34728372
- Mir214 (microRNA 214): Mir214<tm1.1Eno>/Mir214<tm1.1Eno> PMID:22426211
- Des (desmin): Des<tm1Cap>/Des<tm1Cap> PMID:14715896; Des<tm1Cba>/Des<tm1Cba> PMID:11827695
- Ttn (titin): Ttn<tm1Mgot>/Ttn<tm1Mgot> PMID:17360664
- Kcnip2 (Kv channel-interacting protein 2): Kcnip2<tm1Jmn>/Kcnip2<tm1Jmn> PMID:23713033
- Vdr (vitamin D (1,25-dihydroxyvitamin D3) receptor): Vdr<tm1Mbd>/Vdr<tm1Mbd> PMID:17974622
- Epo (erythropoietin): Epo<tm1Jae>/Epo<tm1Jae> PMID:10409505
- Hcn3 (hyperpolarization-activated, cyclic nucleotide-gated K+ 3): Hcn3<tm1.1Biel>/Hcn3<tm1.1Biel> PMID:21903939
- Bag5 (BCL2-associated athanogene 5): Bag5<em1Asay>/Bag5<em1Asay> PMID:35044787
- Dmd (dystrophin, muscular dystrophy): Dmd<mdx-5Cv>/Dmd<mdx-5Cv> PMID:16857961
- Akap12 (A kinase anchor protein 12): Akap12<Gt(XE450)Byg>/Akap12<Gt(XE450)Byg> PMID:24058627
- Myh10 (myosin, heavy polypeptide 10, non-muscle): Myh10<tm4Rsad>/Myh10<tm4Rsad> PMID:20861308
- Crhr2 (corticotropin releasing hormone receptor 2): Crhr2<tm1Mpsp>/Crhr2<tm1Mpsp> PMID:10742107
- Scn5a (sodium channel, voltage-gated, type V, alpha): Scn5a<tm1Agrc>/Scn5a<+> PMID:11972032; Scn5a<tm1Clhh>/Scn5a<+> PMID:16403066; Scn5a<tm1Care>/Scn5a<+> PMID:17145985; 4 more
- Dnm1l (dynamin 1-like): Dnm1l<tm1.2Hise>/Dnm1l<tm1.2Hise> PMID:19752021
- Calm1 (calmodulin 1): Calm1<em1Allg>/Calm1<+> PMID:37589122
- Gnao1 (guanine nucleotide binding protein, alpha O): Gnao1<tm1Ejne>/Gnao1<tm1Ejne> PMID:9050846
- Aplnr (apelin receptor): Aplnr<tm1.1Tq>/Aplnr<tm1.1Tq> PMID:19767528
- Asph (aspartate-beta-hydroxylase): Asph<tm1Egk>/Asph<tm1Egk> PMID:17224479
- Epor (erythropoietin receptor): Epor<tm1Jae>/Epor<tm1Jae> PMID:10409505
- Gja1 (gap junction protein, alpha 1): Gja1<tm3Gfi>/Gja1<+> PMID:18077386

Further genes annotated to more specific terms (8):
- Abcc9 (ATP-binding cassette, sub-family C member 9)
- Kcne5 (potassium voltage-gated channel subfamily E regulatory subunit 5)
- Cdk5rap1 (CDK5 regulatory subunit associated protein 1)
- Rem1 (rad and gem related GTP binding protein 1)
- Atpaf1 (ATP synthase mitochondrial F1 complex assembly factor 1)
- Xirp2 (xin actin-binding repeat containing 2)
- Xirp1 (xin actin-binding repeat containing 1)
- Kcne4 (potassium voltage-gated channel, Isk-related subfamily, gene 4)

Phenotype: abnormal myocardial fiber physiology
anomaly in the function of the terminally differentiated, non-proliferative, multinucleated muscle cells of the heart
Identifier: MP:0004215
Synonyms: abnormal adult cardiomyocyte physiology; abnormal cardiac muscle cell physiology; abnormal cardiac myocyte physiology; abnormal myocardial fibre physiology
Parent terms: is a abnormal cardiovascular system physiology; is a abnormal muscle physiology
Child terms with annotated genes: decreased calcium uptake by cardiac muscle (3); abnormal myocardial fiber currents (9); abnormal myocardial fiber apoptosis (1)
